Organism: Homo sapiens
Source: Alliance of Genome Resources disease annotations
Evidence codes: IAGP association of genotype and phenotype

Associated genes (1):
- MAP3K7 (mitogen-activated protein kinase kinase kinase 7): implicated, IAGP

Disease: frontometaphyseal dysplasia 2
A frontometaphyseal dysplasia characterized by generalized skeletal dysplasia, deafness, urogenital defects and an increased tendency to form keloid scars that has material basis in heterozygous mutation in MAP3K7 on chromosome 6q15.
Identifier: DOID:0111787
Synonyms: FMD2
Parent terms: is a autosomal dominant disease; is a frontometaphyseal dysplasia
